# LINC01173

Organism: Homo sapiens
Source: Enrichr library lncHUB lncRNA Co-Expression
Set type: genes whose expression correlates most with the named gene across public RNA-seq samples
Resource: https://amp.pharm.mssm.edu/lnchub/

Genes (100):
- GPN1 (GPN-loop GTPase 1)
- COPS8 (COP9 signalosome subunit 8)
- FAM20C (FAM20C golgi associated secretory pathway kinase)
- CHI3L2 (chitinase 3 like 2)
- GBE1 (1,4-alpha-glucan branching enzyme 1)
- TPST1 (tyrosylprotein sulfotransferase 1)
- SPOCD1 (SPOC domain containing 1)
- CNPY4 (canopy FGF signaling regulator 4)
- FOSL1 (FOS like 1, AP-1 transcription factor subunit)
- P4HA2 (prolyl 4-hydroxylase subunit alpha 2)
- PIMREG (PICALM interacting mitotic regulator)
- ARHGAP22 (Rho GTPase activating protein 22)
- ZP1 (zona pellucida glycoprotein 1)
- HOMER3 (homer scaffold protein 3)
- STK17A (serine/threonine kinase 17a)
- MYOD1 (myogenic differentiation 1)
- CNIH3 (cornichon family AMPA receptor auxiliary protein 3)
- WDR54 (WD repeat domain 54)
- TMEM158 (transmembrane protein 158)
- FOXD1 (forkhead box D1)
- COL6A2 (collagen type VI alpha 2 chain)
- C1orf105 (chromosome 1 open reading frame 105)
- GPX7 (glutathione peroxidase 7)
- TUBA1A (tubulin alpha 1a)
- GSDME (gasdermin E)
- POPDC3 (popeye domain cAMP effector 3)
- MAD2L2 (mitotic arrest deficient 2 like 2)
- CAV3 (caveolin 3)
- NT5E (5'-nucleotidase ecto)
- PKM (pyruvate kinase M1/2)
- PITX3 (paired like homeodomain 3)
- MYOG (myogenin)
- DTYMK (deoxythymidylate kinase)
- HAS2 (hyaluronan synthase 2)
- LIMK1 (LIM domain kinase 1)
- GFPT2 (glutamine--fructose-6-phosphate transaminase 2)
- GPC1 (glypican 1)
- P3H1 (prolyl 3-hydroxylase 1)
- MSANTD3 (Myb/SANT DNA binding domain containing 3)
- LOXL1 (lysyl oxidase like 1)
- HS3ST3A1 (heparan sulfate-glucosamine 3-sulfotransferase 3A1)
- SPRED3 (sprouty related EVH1 domain containing 3)
- ARSI (arylsulfatase family member I)
- IL1B (interleukin 1 beta)
- MRLN (myoregulin)
- IL36B (interleukin 36 beta)
- TUBB6 (tubulin beta 6 class V)
- ARL4C (ARF like GTPase 4C)
- E2F7 (E2F transcription factor 7)
- TUBA1B (tubulin alpha 1b)
- CSRP2 (cysteine and glycine rich protein 2)
- SRPX2 (sushi repeat containing protein X-linked 2)
- CHRND (cholinergic receptor nicotinic delta subunit)
- CALU (calumenin)
- CHRNG (cholinergic receptor nicotinic gamma subunit)
- IL31RA (interleukin 31 receptor A)
- AKNAD1 (AKNA domain containing 1)
- MPP4 (MAGUK p55 scaffold protein 4)
- SERPINH1 (serpin family H member 1)
- RAPSN (receptor associated protein of the synapse)
- LSM10 (LSM10, U7 small nuclear RNA associated)
- MYF5 (myogenic factor 5)
- KLHL4 (kelch like family member 4)
- MED31 (mediator complex subunit 31)
- HRH1 (histamine receptor H1)
- RPL26L1 (ribosomal protein L26 like 1)
- DNAJC8 (DnaJ heat shock protein family (Hsp40) member C8)
- SRPX (sushi repeat containing protein X-linked)
- FJX1 (four-jointed box kinase 1)
- CHI3L1 (chitinase 3 like 1)
- SEMA7A (semaphorin 7A (JohnMiltonHagen blood group))
- LRRC17 (leucine rich repeat containing 17)
- COPS3 (COP9 signalosome subunit 3)
- TCEAL9 (transcription elongation factor A like 9)
- MYL4 (myosin light chain 4)
- EXT2 (exostosin glycosyltransferase 2)
- MYL11 (myosin light chain 11)
- PSMD14 (proteasome 26S subunit, non-ATPase 14)
- POLR2G (RNA polymerase II subunit G)
- MYMK (myomaker, myoblast fusion factor)
- CDH15 (cadherin 15)
- SERPINE1 (serpin family E member 1)
- CHRNA1 (cholinergic receptor nicotinic alpha 1 subunit)
- CD276 (CD276 molecule)
- SMIM3 (small integral membrane protein 3)
- MT2A (metallothionein 2A)
- EXTL3 (exostosin like glycosyltransferase 3)
- LCTL (lactase like)
- LGALS1 (galectin 1)
- CCIN (calicin)
- PLOD1 (procollagen-lysine,2-oxoglutarate 5-dioxygenase 1)
- IKBIP (IKBKB interacting protein)
- SNX3 (sorting nexin 3)
- CSF3 (colony stimulating factor 3)
- PLA2G5 (phospholipase A2 group V)
- LOXL2 (lysyl oxidase like 2)
- SH3GL1 (SH3 domain containing GRB2 like 1, endophilin A2)
- MED27 (mediator complex subunit 27)
- UBE2E3 (ubiquitin conjugating enzyme E2 E3)
- ACTC1 (actin alpha cardiac muscle 1)
